microRNA set: Nicotine addiction
Species: Homo sapiens
Database: miEAA, KEGG mature

microRNAs (432):
hsa-let-7a-2-3p, hsa-let-7a-3p, hsa-let-7b-3p, hsa-let-7f-1-3p, hsa-let-7f-2-3p, hsa-let-7g-3p, hsa-miR-100-3p, hsa-miR-100-5p, hsa-miR-103a-3p, hsa-miR-107, hsa-miR-1179, hsa-miR-1185-1-3p, hsa-miR-1185-2-3p, hsa-miR-1185-5p, hsa-miR-1199-5p, hsa-miR-1208, hsa-miR-1224-3p, hsa-miR-1224-5p, hsa-miR-1228-3p, hsa-miR-122b-5p, hsa-miR-1231, hsa-miR-1236-3p, hsa-miR-1238-3p, hsa-miR-1238-5p, hsa-miR-124-3p,
hsa-miR-1247-3p, hsa-miR-1249-5p, hsa-miR-1250-3p, hsa-miR-1251-3p, hsa-miR-125a-3p, hsa-miR-125b-5p, hsa-miR-126-3p, hsa-miR-126-5p, hsa-miR-1260a, hsa-miR-1260b, hsa-miR-1265, hsa-miR-1266-5p, hsa-miR-1271-5p, hsa-miR-1273h-3p, hsa-miR-1276, hsa-miR-1277-5p, hsa-miR-129-5p, hsa-miR-1291, hsa-miR-1295b-5p, hsa-miR-1304-3p, hsa-miR-1304-5p, hsa-miR-130b-5p, hsa-miR-134-5p, hsa-miR-136-3p, hsa-miR-136-5p,
hsa-miR-141-5p, hsa-miR-142-3p, hsa-miR-1470, hsa-miR-147a, hsa-miR-148a-5p, hsa-miR-148b-3p, hsa-miR-153-5p, hsa-miR-15b-3p, hsa-miR-181b-2-3p, hsa-miR-181b-3p, hsa-miR-181b-5p, hsa-miR-182-5p, hsa-miR-1827, hsa-miR-183-3p, hsa-miR-186-3p, hsa-miR-188-3p, hsa-miR-188-5p, hsa-miR-190a-3p, hsa-miR-1910-3p, hsa-miR-1912-3p, hsa-miR-1914-5p, hsa-miR-192-3p, hsa-miR-192-5p, hsa-miR-203a-3p, hsa-miR-203a-5p,
hsa-miR-205-3p, hsa-miR-211-3p, hsa-miR-2116-3p, hsa-miR-212-5p, hsa-miR-216a-5p, hsa-miR-216b-5p, hsa-miR-219b-3p, hsa-miR-222-5p, hsa-miR-223-5p, hsa-miR-2355-3p, hsa-miR-2355-5p, hsa-miR-24-3p, hsa-miR-2467-3p, hsa-miR-25-5p, hsa-miR-2682-5p, hsa-miR-26a-1-3p, hsa-miR-26a-2-3p, hsa-miR-26b-5p, hsa-miR-297, hsa-miR-298, hsa-miR-302c-5p, hsa-miR-302f, hsa-miR-3065-5p, hsa-miR-30a-3p, hsa-miR-30c-1-3p,
hsa-miR-30c-2-3p, hsa-miR-30d-3p, hsa-miR-30e-3p, hsa-miR-31-3p, hsa-miR-3118, hsa-miR-3120-5p, hsa-miR-3121-3p, hsa-miR-3123, hsa-miR-3126-5p, hsa-miR-3130-5p, hsa-miR-3134, hsa-miR-3140-5p, hsa-miR-3148, hsa-miR-3150b-3p, hsa-miR-3154, hsa-miR-3156-3p, hsa-miR-3160-5p, hsa-miR-3163, hsa-miR-3164, hsa-miR-3177-5p, hsa-miR-3180-5p, hsa-miR-3183, hsa-miR-3184-3p, hsa-miR-3186-3p, hsa-miR-3190-3p,
hsa-miR-3192-5p, hsa-miR-3202, hsa-miR-329-3p, hsa-miR-335-3p, hsa-miR-335-5p, hsa-miR-33a-3p, hsa-miR-346, hsa-miR-34b-5p, hsa-miR-34c-5p, hsa-miR-3529-3p, hsa-miR-3612, hsa-miR-3614-3p, hsa-miR-362-3p, hsa-miR-3622a-5p, hsa-miR-363-5p, hsa-miR-3646, hsa-miR-3659, hsa-miR-3665, hsa-miR-3671, hsa-miR-3672, hsa-miR-3678-3p, hsa-miR-3679-3p, hsa-miR-3679-5p, hsa-miR-3691-3p, hsa-miR-370-3p,
hsa-miR-371b-5p, hsa-miR-373-5p, hsa-miR-374a-3p, hsa-miR-374a-5p, hsa-miR-374b-5p, hsa-miR-377-3p, hsa-miR-377-5p, hsa-miR-382-3p, hsa-miR-3911, hsa-miR-3914, hsa-miR-3915, hsa-miR-3924, hsa-miR-3925-5p, hsa-miR-3926, hsa-miR-3928-3p, hsa-miR-3941, hsa-miR-3960, hsa-miR-411-5p, hsa-miR-424-3p, hsa-miR-4257, hsa-miR-4264, hsa-miR-4267, hsa-miR-4269, hsa-miR-4270, hsa-miR-4284,
hsa-miR-4288, hsa-miR-4292, hsa-miR-4297, hsa-miR-4303, hsa-miR-4307, hsa-miR-432-3p, hsa-miR-4329, hsa-miR-4420, hsa-miR-4423-3p, hsa-miR-4438, hsa-miR-4441, hsa-miR-4443, hsa-miR-4446-5p, hsa-miR-4452, hsa-miR-4469, hsa-miR-4470, hsa-miR-4471, hsa-miR-4474-3p, hsa-miR-4482-3p, hsa-miR-4482-5p, hsa-miR-4485-5p, hsa-miR-449c-5p, hsa-miR-4503, hsa-miR-4504, hsa-miR-4518,
hsa-miR-4524b-3p, hsa-miR-4528, hsa-miR-4533, hsa-miR-4639-3p, hsa-miR-4649-3p, hsa-miR-4658, hsa-miR-4659a-3p, hsa-miR-4659b-3p, hsa-miR-4667-3p, hsa-miR-4670-5p, hsa-miR-4687-3p, hsa-miR-4689, hsa-miR-4691-3p, hsa-miR-4691-5p, hsa-miR-4698, hsa-miR-4703-3p, hsa-miR-4706, hsa-miR-4710, hsa-miR-4722-5p, hsa-miR-4723-3p, hsa-miR-4734, hsa-miR-4743-3p, hsa-miR-4749-5p, hsa-miR-4753-3p, hsa-miR-4758-5p,
hsa-miR-4762-3p, hsa-miR-4762-5p, hsa-miR-4766-5p, hsa-miR-4768-3p, hsa-miR-4768-5p, hsa-miR-4769-3p, hsa-miR-4778-3p, hsa-miR-4778-5p, hsa-miR-4779, hsa-miR-4780, hsa-miR-4784, hsa-miR-4789-5p, hsa-miR-4790-3p, hsa-miR-4795-3p, hsa-miR-4797-3p, hsa-miR-483-3p, hsa-miR-484, hsa-miR-495-5p, hsa-miR-497-3p, hsa-miR-499a-3p, hsa-miR-499b-3p, hsa-miR-5003-3p, hsa-miR-5004-5p, hsa-miR-500a-5p, hsa-miR-501-5p,
hsa-miR-5010-3p, hsa-miR-5011-5p, hsa-miR-5087, hsa-miR-511-3p, hsa-miR-514b-5p, hsa-miR-515-5p, hsa-miR-5189-3p, hsa-miR-5196-3p, hsa-miR-5197-5p, hsa-miR-519d-5p, hsa-miR-519e-5p, hsa-miR-520a-5p, hsa-miR-520d-5p, hsa-miR-524-5p, hsa-miR-525-5p, hsa-miR-532-3p, hsa-miR-542-3p, hsa-miR-542-5p, hsa-miR-545-5p, hsa-miR-548aa, hsa-miR-548ac, hsa-miR-548ae-3p, hsa-miR-548ah-3p, hsa-miR-548aj-3p, hsa-miR-548am-3p,
hsa-miR-548ap-3p, hsa-miR-548aq-3p, hsa-miR-548bb-3p, hsa-miR-548c-3p, hsa-miR-548d-3p, hsa-miR-548h-3p, hsa-miR-548j-3p, hsa-miR-548s, hsa-miR-548t-3p, hsa-miR-548x-3p, hsa-miR-548z, hsa-miR-552-3p, hsa-miR-552-5p, hsa-miR-5580-3p, hsa-miR-5581-5p, hsa-miR-5582-3p, hsa-miR-5584-5p, hsa-miR-5586-3p, hsa-miR-5589-3p, hsa-miR-567, hsa-miR-5683, hsa-miR-5692a, hsa-miR-5695, hsa-miR-5699-5p, hsa-miR-5739,
hsa-miR-574-5p, hsa-miR-583, hsa-miR-603, hsa-miR-605-5p, hsa-miR-607, hsa-miR-6077, hsa-miR-6086, hsa-miR-6124, hsa-miR-616-5p, hsa-miR-623, hsa-miR-627-3p, hsa-miR-632, hsa-miR-642a-3p, hsa-miR-642b-3p, hsa-miR-642b-5p, hsa-miR-644a, hsa-miR-647, hsa-miR-648, hsa-miR-650, hsa-miR-6502-3p, hsa-miR-6511a-3p, hsa-miR-6511a-5p, hsa-miR-6511b-3p, hsa-miR-6515-3p, hsa-miR-6515-5p,
hsa-miR-6516-3p, hsa-miR-653-3p, hsa-miR-654-3p, hsa-miR-657, hsa-miR-670-3p, hsa-miR-6715b-5p, hsa-miR-6731-3p, hsa-miR-6731-5p, hsa-miR-6732-5p, hsa-miR-6745, hsa-miR-6747-3p, hsa-miR-6747-5p, hsa-miR-6749-3p, hsa-miR-6750-5p, hsa-miR-6751-3p, hsa-miR-6752-3p, hsa-miR-6752-5p, hsa-miR-6754-5p, hsa-miR-6758-3p, hsa-miR-676-3p, hsa-miR-6760-3p, hsa-miR-6769b-3p, hsa-miR-6770-5p, hsa-miR-6775-3p, hsa-miR-6777-3p,
hsa-miR-6778-3p, hsa-miR-6780b-3p, hsa-miR-6784-3p, hsa-miR-6788-5p, hsa-miR-6790-5p, hsa-miR-6791-3p, hsa-miR-6791-5p, hsa-miR-6792-3p, hsa-miR-6792-5p, hsa-miR-6793-3p, hsa-miR-6795-3p, hsa-miR-6797-5p, hsa-miR-6800-3p, hsa-miR-6802-3p, hsa-miR-6804-5p, hsa-miR-6806-5p, hsa-miR-6807-5p, hsa-miR-6808-5p, hsa-miR-6809-3p, hsa-miR-6817-3p, hsa-miR-6818-5p, hsa-miR-6820-3p, hsa-miR-6822-5p, hsa-miR-6828-3p, hsa-miR-6829-3p,
hsa-miR-6832-5p, hsa-miR-6833-3p, hsa-miR-6836-3p, hsa-miR-6840-3p, hsa-miR-6842-3p, hsa-miR-6842-5p, hsa-miR-6844, hsa-miR-6849-3p, hsa-miR-6858-3p, hsa-miR-6858-5p, hsa-miR-6862-3p, hsa-miR-6864-3p, hsa-miR-6866-3p, hsa-miR-6867-5p, hsa-miR-6873-3p, hsa-miR-6873-5p, hsa-miR-6875-3p, hsa-miR-6875-5p, hsa-miR-6878-5p, hsa-miR-6887-3p, hsa-miR-6888-3p, hsa-miR-6893-3p, hsa-miR-6893-5p, hsa-miR-6894-5p, hsa-miR-7-5p,
hsa-miR-7106-3p, hsa-miR-7110-3p, hsa-miR-7110-5p, hsa-miR-7113-3p, hsa-miR-7150, hsa-miR-7151-3p, hsa-miR-7154-3p, hsa-miR-7159-3p, hsa-miR-744-5p, hsa-miR-7515, hsa-miR-765, hsa-miR-766-5p, hsa-miR-767-3p, hsa-miR-7845-5p, hsa-miR-7855-5p, hsa-miR-7974, hsa-miR-8059, hsa-miR-8063, hsa-miR-8068, hsa-miR-8072, hsa-miR-8081, hsa-miR-8085, hsa-miR-8485, hsa-miR-873-3p, hsa-miR-873-5p,
hsa-miR-885-3p, hsa-miR-892a, hsa-miR-940, hsa-miR-943, hsa-miR-96-5p, hsa-miR-98-3p, hsa-miR-98-5p
